Organism: Homo sapiens
Source: Probes & Drugs

Targets (8):
- ALOX15 (arachidonate 15-lipoxygenase): biochemical pActivity 4.7
- AMPC: biochemical pActivity 6.2
- NPC1 (NPC intracellular cholesterol transporter 1): biochemical pActivity 5.55
- PHKA2 (phosphorylase kinase regulatory subunit alpha 2): biochemical pActivity 4.8
- RAB9A (RAB9A, member RAS oncogene family): biochemical pActivity 5.6
- RORC (RAR related orphan receptor C): biochemical pActivity 5.5
- SMN1 (survival of motor neuron 1, telomeric): biochemical pActivity 4.85
- TP53 (tumor protein p53): biochemical pActivity 4.85

Compound: WAY-313720
